# PIP3(16:0/18:1(11Z))

Organism: Homo sapiens
Source: Harmonizome dataset HMDB Metabolites of Enzymes
Set type: metabolite
Association: protein-metabolite associations by manual literature curation
Measurement: association by literature curation

Genes (81):
- PIGY (phosphatidylinositol glycan anchor biosynthesis class Y)
- INPPL1 (inositol polyphosphate phosphatase like 1)
- PIK3CA (phosphatidylinositol-4,5-bisphosphate 3-kinase catalytic subunit alpha)
- PIGT (phosphatidylinositol glycan anchor biosynthesis class T)
- ATP8B2 (ATPase phospholipid transporting 8B2)
- ATP8B3 (ATPase phospholipid transporting 8B3)
- PITPNM3 (PITPNM family member 3)
- PIGO (phosphatidylinositol glycan anchor biosynthesis class O)
- PIGQ (phosphatidylinositol glycan anchor biosynthesis class Q)
- PLSCR4 (phospholipid scramblase 4)
- PIK3CB (phosphatidylinositol-4,5-bisphosphate 3-kinase catalytic subunit beta)
- PIGB (phosphatidylinositol glycan anchor biosynthesis class B)
- PIGX (phosphatidylinositol glycan anchor biosynthesis class X)
- PLTP (phospholipid transfer protein)
- PIK3CG (phosphatidylinositol-4,5-bisphosphate 3-kinase catalytic subunit gamma)
- PREX1 (phosphatidylinositol-3,4,5-trisphosphate dependent Rac exchange factor 1)
- PIGF (phosphatidylinositol glycan anchor biosynthesis class F)
- INPP5D (inositol polyphosphate-5-phosphatase D)
- ATP11A (ATPase phospholipid transporting 11A)
- ACAP1 (ArfGAP with coiled-coil, ankyrin repeat and PH domains 1)
- PIGA (phosphatidylinositol glycan anchor biosynthesis class A)
- PLA1A (phospholipase A1 member A)
- PLCD3 (phospholipase C delta 3)
- PLCB4 (phospholipase C beta 4)
- PIGH (phosphatidylinositol glycan anchor biosynthesis class H)
- PITPNM1 (phosphatidylinositol transfer protein membrane associated 1)
- PLSCR1 (phospholipid scramblase 1)
- PLCH1 (phospholipase C eta 1)
- PTDSS2 (phosphatidylserine synthase 2)
- CAVIN2 (caveolae associated protein 2)
- PITPNA (phosphatidylinositol transfer protein alpha)
- PIP4P1 (phosphatidylinositol-4,5-bisphosphate 4-phosphatase 1)
- PLCD4 (phospholipase C delta 4)
- CNGA4 (cyclic nucleotide gated channel subunit alpha 4)
- ATP10D (ATPase phospholipid transporting 10D (putative))
- PIP4P2 (phosphatidylinositol-4,5-bisphosphate 4-phosphatase 2)
- ATP11B (ATPase phospholipid transporting 11B (putative))
- PIGL (phosphatidylinositol glycan anchor biosynthesis class L)
- PLCG1 (phospholipase C gamma 1)
- PLCXD2 (phosphatidylinositol specific phospholipase C X domain containing 2)
- ATP8A2 (ATPase phospholipid transporting 8A2)
- PLCXD1 (phosphatidylinositol specific phospholipase C X domain containing 1)
- PLCB3 (phospholipase C beta 3)
- PIGS (phosphatidylinositol glycan anchor biosynthesis class S)
- PIGZ (phosphatidylinositol glycan anchor biosynthesis class Z (Gwada blood group))
- PIK3CD (phosphatidylinositol-4,5-bisphosphate 3-kinase catalytic subunit delta)
- PITPNC1 (phosphatidylinositol transfer protein cytoplasmic 1)
- PIGU (phosphatidylinositol glycan anchor biosynthesis class U)
- PLCE1 (phospholipase C epsilon 1)
- PISD (phosphatidylserine decarboxylase)
- ATP9A (ATPase phospholipid transporting 9A)
- PIGM (phosphatidylinositol glycan anchor biosynthesis class M)
- TPTE2 (transmembrane phosphoinositide 3-phosphatase and tensin homolog 2)
- PLSCR5 (phospholipid scramblase family member 5)
- ATP8B1 (ATPase phospholipid transporting 8B1)
- ATP11C (ATPase phospholipid transporting 11C (ATP11C blood group))
- PLSCR3 (phospholipid scramblase 3)
- PLCD1 (phospholipase C delta 1)
- PLCB1 (phospholipase C beta 1)
- PITPNB (phosphatidylinositol transfer protein beta)
- PIGV (phosphatidylinositol glycan anchor biosynthesis class V)
- PLCZ1 (phospholipase C zeta 1)
- PLCXD3 (phosphatidylinositol specific phospholipase C X domain containing 3)
- PITPNM2 (phosphatidylinositol transfer protein membrane associated 2)
- ASAP1 (ArfGAP with SH3 domain, ankyrin repeat and PH domain 1)
- ATP10B (ATPase phospholipid transporting 10B (putative))
- ATP8B4 (ATPase phospholipid transporting 8B4 (putative))
- ATP8A1 (ATPase phospholipid transporting 8A1)
- PLEKHA8 (pleckstrin homology domain containing A8)
- PIGG (phosphatidylinositol glycan anchor biosynthesis class G (EMM blood group))
- PTDSS1 (phosphatidylserine synthase 1)
- PIGN (phosphatidylinositol glycan anchor biosynthesis class N)
- PLSCR2 (phospholipid scramblase 2)
- PLCH2 (phospholipase C eta 2)
- PIGC (phosphatidylinositol glycan anchor biosynthesis class C)
- PTEN (phosphatase and tensin homolog)
- ATP10A (ATPase phospholipid transporting 10A (putative))
- PIK3C3 (phosphatidylinositol 3-kinase catalytic subunit type 3)
- PLCG2 (phospholipase C gamma 2)
- PLCB2 (phospholipase C beta 2)
- PIGW (phosphatidylinositol glycan anchor biosynthesis class W)

Link: http://www.hmdb.ca/metabolites/HMDB10149
